Phenotype: Ascending aortic dissection
Species: Homo sapiens
Database: Human Phenotype Ontology gene annotations
Description: A separation of the layers within the wall of the ascending aorta. Tears in the intimal layer result in the propagation of dissection (proximally or distally) secondary to blood entering the intima-media space.
Identifier: HP:0004933
Synonyms: Type A aortic dissection
Parent terms: is a Aortic dissection; is a Abnormal ascending aorta morphology

Genes with this phenotype in their diseases (27):
- ACTA2 (actin alpha 2, smooth muscle): aortic aneurysm, familial thoracic 6 (OMIM:611788, 46/102); Familial thoracic aortic aneurysm and aortic dissection (ORPHA:91387, frequent)
- COL3A1 (collagen type III alpha 1 chain): autosomal dominant Ehlers-Danlos syndrome, vascular type (OMIM:130050, 1/1)
- EFEMP2 (EGF-like fibulin extracellular matrix protein 2): Familial thoracic aortic aneurysm and aortic dissection (ORPHA:91387, frequent)
- ELN (elastin): Familial thoracic aortic aneurysm and aortic dissection (ORPHA:91387, frequent)
- EMILIN1 (elastin microfibril interfacer 1): neuronopathy, distal hereditary motor, autosomal dominant 10 (OMIM:620080, 1/3)
- FBN1 (fibrillin 1): Weill-Marchesani syndrome 2, dominant (OMIM:608328, 1/1); Familial thoracic aortic aneurysm and aortic dissection (ORPHA:91387, frequent)
- FOXE3 (forkhead box E3): aortic aneurysm, familial thoracic 11, susceptibility to (OMIM:617349, 7/10); Familial thoracic aortic aneurysm and aortic dissection (ORPHA:91387, frequent)
- GATA5 (GATA binding protein 5): Familial bicuspid aortic valve (ORPHA:402075, very rare)
- HEY2 (hes related family bHLH transcription factor with YRPW motif 2): Familial thoracic aortic aneurysm and aortic dissection (ORPHA:91387, frequent)
- LOX (lysyl oxidase): aortic aneurysm, familial thoracic 10 (OMIM:617168, 2/10); Familial thoracic aortic aneurysm and aortic dissection (ORPHA:91387, frequent)
- MAT2A (methionine adenosyltransferase 2A): Familial thoracic aortic aneurysm and aortic dissection (ORPHA:91387, frequent)
- MFAP5 (microfibril associated protein 5): aortic aneurysm, familial thoracic 9 (OMIM:616166, 1/8); Familial thoracic aortic aneurysm and aortic dissection (ORPHA:91387, frequent)
- MYH11 (myosin heavy chain 11): aortic aneurysm, familial thoracic 4 (OMIM:132900, 3/10); Familial aortic dissection (ORPHA:229, frequent); Familial thoracic aortic aneurysm and aortic dissection (ORPHA:91387, frequent)
- MYLK (myosin light chain kinase): aortic aneurysm, familial thoracic 7 (OMIM:613780, 3/5); Familial thoracic aortic aneurysm and aortic dissection (ORPHA:91387, frequent)
- NKX2-5 (NK2 homeobox 5): Familial bicuspid aortic valve (ORPHA:402075, very rare)
- NOTCH1 (notch receptor 1): Familial bicuspid aortic valve (ORPHA:402075, very rare)
- PRKG1 (protein kinase cGMP-dependent 1): aortic aneurysm, familial thoracic 8 (OMIM:615436, 11/31); Familial thoracic aortic aneurysm and aortic dissection (ORPHA:91387, frequent)
- ROBO4 (roundabout guidance receptor 4): aortic valve disease 3 (OMIM:618496, 1/15); Familial bicuspid aortic valve (ORPHA:402075, very rare)
- SMAD2 (SMAD family member 2): Familial thoracic aortic aneurysm and aortic dissection (ORPHA:91387, frequent)
- SMAD3 (SMAD family member 3): aneurysm-osteoarthritis syndrome (OMIM:613795, 13/42); Familial thoracic aortic aneurysm and aortic dissection (ORPHA:91387, frequent)
- SMAD4 (SMAD family member 4): Familial thoracic aortic aneurysm and aortic dissection (ORPHA:91387, frequent)
- SMAD6 (SMAD family member 6): aortic valve disease 2 (OMIM:614823, 2/20); Familial bicuspid aortic valve (ORPHA:402075, very rare)
- TGFB2 (transforming growth factor beta 2): Familial thoracic aortic aneurysm and aortic dissection (ORPHA:91387, frequent)
- TGFB3 (transforming growth factor beta 3): Rienhoff syndrome (OMIM:615582, 3/43); Familial thoracic aortic aneurysm and aortic dissection (ORPHA:91387, frequent)
- TGFBR1 (transforming growth factor beta receptor 1): Loeys-Dietz syndrome 1 (OMIM:609192, 6/14); Familial thoracic aortic aneurysm and aortic dissection (ORPHA:91387, frequent)
- TGFBR2 (transforming growth factor beta receptor 2): Loeys-Dietz syndrome 2 (OMIM:610168, 23/47); Familial thoracic aortic aneurysm and aortic dissection (ORPHA:91387, frequent)
- THSD4 (thrombospondin type 1 domain containing 4): aortic aneurysm, familial thoracic 12 (OMIM:619825, 3/11); Familial thoracic aortic aneurysm and aortic dissection (ORPHA:91387, frequent)

Genes in whose patients this phenotype was looked for and not seen (1):
- FBN1 : MASS Syndrome (OMIM:604308, 0/7)
